Relations of Homo sapiens MAP4K4 in curated interaction databases, through Pathway Commons

MAP4K4 interacts with ABT1 (BioGRID) [PMID 33961781]; AFDN (BioGRID) [PMID 34079125]; AMOT (BioGRID) [PMID 34079125]; ANKFY1 (BioGRID) [PMID 34079125]; AP3B1 (BioGRID) [PMID 32640226]; AP3M1 (BioGRID) [PMID 32640226]; AP3S1 (BioGRID) [PMID 32640226]; ARF6 (BioGRID) [PMID 34079125]; ARHGAP21 (BioGRID) [PMID 35271311]; ATG14 (IntAct/BioGRID) [PMID 28514442]; ATL1 (BIND) [PMID 12387898]; BICD2 (BioGRID) [PMID 28718761]; BMI1 (IntAct) [PMID 34316702]; BRCA1 (BioGRID) [PMID 14578343]; BRIX1 (BioGRID) [PMID 32640226]; C11orf52 (BioGRID) [PMID 34079125]; C11orf58 (BioGRID) [PMID 32640226]; C7orf50 (BioGRID) [PMID 32640226]; C8orf33 (BioGRID) [PMID 32640226]; CACYBP (BioGRID) [PMID 32640226]; CASP8 (HPRD) [PMID 11002417]; CAV1 (BioGRID) [PMID 34079125]; CBX3 (BioGRID) [PMID 35271311]; CCDC137 (BioGRID) [PMID 32640226]; CCL3 (BioGRID) [PMID 33961781].
MAP4K4 interacts with CD6 (BioGRID) [PMID 33961781]; CDK12 (BioGRID) [PMID 26344197]; CEP152 (IntAct/BioGRID) [PMID 26638075]; CFTR (IntAct) [PMID 36012204]; CNOT1 (BioGRID) [PMID 32640226]; CNOT11 (IntAct/BioGRID) [PMID 28514442]; CNOT6L (BioGRID) [PMID 33961781]; CNOT9 (BioGRID) [PMID 32640226]; CNTRL (IntAct/BioGRID) [PMID 26638075]; CPVL (BioGRID) [PMID 32640226]; CRKL (BioGRID) [PMID 32640226]; CSNK2B (BioGRID) [PMID 32640226]; CTNNA1 (BioGRID) [PMID 34079125, 37381005]; CTNNBL1 (BioGRID) [PMID 32640226]; CTTNBP2 (BioGRID) [PMID 32640226]; CTTNBP2NL (BioGRID) [PMID 32640226, 35271311]; CUL3 (BioGRID) [PMID 35563538]; CWC15 (BioGRID) [PMID 32640226]; CXADR (BioGRID) [PMID 34079125]; DDRGK1 (BioGRID) [PMID 32807901]; DENND4A (BioGRID) [PMID 35271311]; DIRAS3 (BioGRID) [PMID 34079125]; DISC1 (IntAct/BioGRID) [PMID 29961565]; DNAJA2 (BioGRID) [PMID 33961781]; DNAJC5 (BioGRID) [PMID 33957083].
MAP4K4 interacts with DNAJC9 (BioGRID) [PMID 32640226]; DOK1 (HPRD) [PMID 10669731]; DSCAM (IntAct) [PMID 35914814]; DYNLL1 (BioGRID) [PMID 35271311]; EBAG9 (BioGRID) [PMID 34079125]; EGFR (IntAct/BioGRID) [PMID 35384245]; EGLN3 (BioGRID) [PMID 26972000]; EPB41L4A (BioGRID) [PMID 34079125]; EPHA1 (IntAct/BioGRID) [PMID 35384245]; EPHA4 (IntAct/BioGRID) [PMID 35384245]; EPHA5 (IntAct/BioGRID) [PMID 35384245]; EPHA7 (IntAct/BioGRID) [PMID 35384245]; EPHB2 (IntAct/BioGRID) [PMID 35384245]; FANCD2OS (BioGRID) [PMID 33961781]; FBXW7 (BioGRID) [PMID 33658012]; FGFR1 (IntAct/BioGRID) [PMID 35384245]; FGFR1OP2 (IntAct/BioGRID) [PMID 26496610, 32640226]; FGFR4 (IntAct/BioGRID) [PMID 35384245]; FLOT1 (BioGRID) [PMID 34079125]; FN3KRP (BioGRID) [PMID 32640226]; G3BP1 (BioGRID) [PMID 26777405]; GAR1 (BioGRID) [PMID 32640226]; GBP3 (IntAct/BioGRID/HPRD) [PMID 12387898]; GJA1 (BioGRID) [PMID 34079125]; GRB2 (BioGRID) [PMID 32640226, 36736316].
MAP4K4 interacts with GRK5 (BioGRID) [PMID 22952844]; GYS1 (BioGRID) [PMID 32640226]; H1-10 (BioGRID) [PMID 35271311]; H2AC14 (BioGRID) [PMID 35271311]; H2AC18 (BioGRID) [PMID 35271311]; H2AC19 (BioGRID) [PMID 35271311]; H2AZ1 (BioGRID) [PMID 35271311]; H2BC21 (IntAct/BioGRID) [PMID 20936779]; H2BC26 (BioGRID) [PMID 35271311]; H2BC5 (BioGRID) [PMID 35271311]; H3C13 (BioGRID) [PMID 35271311]; H3C14 (BioGRID) [PMID 35271311]; H3C15 (BioGRID) [PMID 35271311]; H4C1 (BioGRID) [PMID 35271311]; H4C11 (BioGRID) [PMID 35271311]; H4C12 (BioGRID) [PMID 35271311]; H4C13 (BioGRID) [PMID 35271311]; H4C14 (BioGRID) [PMID 35271311]; H4C15 (BioGRID) [PMID 35271311]; H4C16 (BioGRID) [PMID 35271311]; H4C2 (BioGRID) [PMID 35271311]; H4C3 (BioGRID) [PMID 35271311]; H4C4 (BioGRID) [PMID 35271311]; H4C5 (BioGRID) [PMID 35271311]; H4C6 (BioGRID) [PMID 35271311].
MAP4K4 interacts with H4C8 (BioGRID) [PMID 35271311]; H4C9 (BioGRID) [PMID 35271311]; HEPACAM2 (IntAct/BioGRID) [PMID 26186194, 28514442, 33961781]; HIF1AN (BioGRID) [PMID 26972000]; HNRNPCL3 (BioGRID) [PMID 32640226]; HNRNPH1 (BioGRID) [PMID 26760575]; HRAS (IntAct/BioGRID) [PMID 30194290, 30442766]; HSP90AA1 (BioGRID) [PMID 22939624]; HSP90AB1 (IntAct) [PMID 22939624]; IGF1R (IntAct/BioGRID) [PMID 35384245]; INSYN1 (BioGRID) [PMID 33961781]; ITGB1 (BioGRID/HPRD) [PMID 11967148]; JUN (IntAct) [PMID 25609649]; KCNE3 (BioGRID) [PMID 33961781]; KCNK3 (IntAct) [PMID 36012204]; KDF1 (BioGRID) [PMID 32239614]; KIF20A (BioGRID) [PMID 31586073]; KIF23 (BioGRID) [PMID 31586073]; KIF26B (IntAct/BioGRID) [PMID 20936779]; KIF5A (IntAct/BioGRID) [PMID 20936779]; KRAS (IntAct/BioGRID) [PMID 30194290, 30442766, 30639242, 34079125]; LAMP1 (BioGRID) [PMID 34079125]; LAMTOR1 (BioGRID) [PMID 34079125]; LATS1 (BioGRID) [PMID 35027733]; LCK (BioGRID) [PMID 34079125].
MAP4K4 interacts with LIFR (IntAct) [PMID 31585087]; LRRC59 (IntAct/BioGRID) [PMID 30021884]; LRRK2 (BioGRID) [PMID 31046837]; LTBR (IntAct/BioGRID) [PMID 26186194, 28514442, 33961781]; LYN (BioGRID) [PMID 34079125]; MANSC1 (IntAct/BioGRID) [PMID 28514442]; MAP3K1 (BioGRID) [PMID 9135144]; MAP3K7 (HPRD) [PMID 10807933]; MAPRE3 (BioGRID) [PMID 34079125]; MAPT (IntAct) [PMID 35063084]; MARCKS (BioGRID) [PMID 34079125]; MDM2 (IntAct) [PMID 20195357]; MINK1 (IntAct/BioGRID) [PMID 25852190, 32640226, 32707033, 33961781]; MOB1A (BioGRID) [PMID 37536630]; MOB1B (IntAct/BioGRID) [PMID 24255178, 37536630]; MOB3A (BioGRID) [PMID 37536630]; MOB3B (BioGRID) [PMID 37536630]; MOB3C (BioGRID) [PMID 37536630]; MOB4 (BioGRID) [PMID 32640226]; MRPS34 (BioGRID) [PMID 32640226]; MYCN (BioGRID) [PMID 35013218]; NANOS2 (IntAct/BioGRID) [PMID 28514442, 33961781]; NCK1 (BioGRID/HPRD) [PMID 9135144, 32640226]; NCK2 (BioGRID) [PMID 26186194, 32640226]; NEUROG3 (BioGRID) [PMID 33961781].
MAP4K4 interacts with NME7 (BioGRID) [PMID 21988832]; NOP2 (BioGRID) [PMID 26344197]; NRAS (IntAct/BioGRID) [PMID 30194290, 30442766]; NTRK1 (BioGRID) [PMID 25921289]; NTRK3 (IntAct/BioGRID) [PMID 35384245]; NUMA1 (BioGRID) [PMID 35271311]; OBSL1 (BioGRID) [PMID 24711643]; OCLN (BioGRID) [PMID 34079125]; PARD3 (BioGRID) [PMID 34079125]; PARP1 (BioGRID) [PMID 35271311]; PAXIP1 (BioGRID) [PMID 22990118]; PDCD10 (BioGRID) [PMID 32640226]; PIN4 (BioGRID) [PMID 35271311]; PKHD1 (BioGRID) [PMID 34079125]; PLEKHA4 (BioGRID) [PMID 31091453]; PPARG (IntAct) [PMID 20195357]; PPP1CA (IntAct/BioGRID) [PMID 22321011]; PPP1CC (IntAct/BioGRID) [PMID 21382349]; PPP2CA (BioGRID) [PMID 32640226]; PPP2CB (IntAct/BioGRID) [PMID 26496610]; PPP2R1A (BioGRID) [PMID 35271311]; PRKCE (IntAct/BioGRID) [PMID 20936779]; PRKN (BioGRID) [PMID 35256949, 35509820]; PTGER3 (BioGRID) [PMID 26186194]; PTGES3 (BioGRID) [PMID 33961781].
MAP4K4 interacts with PTK2 (BioGRID) [PMID 34079125]; RAB11A (BioGRID) [PMID 34079125]; RAB35 (BioGRID) [PMID 34079125]; RAC1 (BioGRID) [PMID 31871319]; RAC2 (BioGRID) [PMID 31871319]; RAC3 (BioGRID) [PMID 31871319]; RAP2A (BioGRID/HPRD) [PMID 14966141, 32640226, 33961781]; RAP2C (IntAct/BioGRID) [PMID 28514442, 32640226, 33961781]; RASA1 (BioGRID/HPRD) [PMID 10669731]; RBM34 (BioGRID) [PMID 32640226]; RDX (BioGRID) [PMID 34079125]; RHOB (BioGRID) [PMID 31871319, 34079125]; RHOD (BioGRID) [PMID 31871319]; RHOF (BioGRID) [PMID 31871319]; RHOG (BioGRID) [PMID 31871319]; RHOJ (BioGRID) [PMID 31871319]; RIPPLY3 (IntAct) [PMID 35914814]; RNF43 (BioGRID) [PMID 34702444]; RNH1 (IntAct/BioGRID) [PMID 26496610]; RPF2 (BioGRID) [PMID 32640226]; RPL30 (BioGRID) [PMID 32640226]; RPL32 (BioGRID) [PMID 32640226]; RPL36 (BioGRID) [PMID 32640226]; RPL5 (BioGRID) [PMID 32640226]; RPS27A (BioGRID) [PMID 35271311].
MAP4K4 interacts with RSBN1L (BioGRID) [PMID 35271311]; RYBP (IntAct) [PMID 34316702]; SFN (IntAct/BioGRID) [PMID 36931259]; SIKE1 (BioGRID) [PMID 32640226]; SLC16A8 (BioGRID) [PMID 32640226]; SLC25A41 (BioGRID) [PMID 26186194]; SLC9A1 (IntAct/BioGRID/HPRD) [PMID 11369779, 20936779]; SLC9A8 (BioGRID) [PMID 33961781]; SLMAP (BioGRID) [PMID 32640226]; SMARCA1 (BioGRID) [PMID 35271311]; SMARCA5 (BioGRID) [PMID 35271311]; STAU1 (BioGRID) [PMID 30948266]; STK24 (IntAct/BioGRID) [PMID 32640226, 32707033]; STK26 (BioGRID) [PMID 35271311]; STRIP1 (BioGRID) [PMID 32640226, 35271311]; STRIP2 (BioGRID) [PMID 32640226]; STRN (IntAct/BioGRID) [PMID 26496610, 32640226, 33961781, 35271311]; STRN3 (IntAct/BioGRID) [PMID 26496610, 32640226, 33961781, 35271311]; STRN4 (BioGRID) [PMID 32640226, 35271311]; STX4 (BioGRID) [PMID 34079125]; STX7 (BioGRID) [PMID 34079125]; STYK1 (IntAct/BioGRID) [PMID 35384245]; SYT2 (BioGRID) [PMID 33961781]; SYT6 (BioGRID) [PMID 33961781]; TANC2 (BioGRID) [PMID 32640226].
MAP4K4 interacts with TBPL2 (BioGRID) [PMID 15234975]; TEX101 (IntAct/BioGRID) [PMID 30097533]; TEX264 (IntAct/BioGRID) [PMID 26186194, 28514442]; TIPARP (BioGRID) [PMID 35439318]; TMEM17 (IntAct/BioGRID) [PMID 26638075]; TNIK (BioGRID) [PMID 32640226]; TOP2A (BioGRID) [PMID 35271311]; TP53 (BioGRID) [PMID 32640226]; TRIM25 (BioGRID) [PMID 29117863]; TRIM67 (BioGRID) [PMID 36215168]; UFL1 (BioGRID) [PMID 32807901]; VCP (BioGRID) [PMID 29540532]; VIRMA (BioGRID) [PMID 29507755]; VPS33B (BioGRID) [PMID 29778605]; XPO1 (BioGRID) [PMID 26673895]; YWHAE (IntAct) [PMID 36931259]; YWHAG (IntAct/BioGRID) [PMID 36931259]; YWHAH (IntAct/BioGRID) [PMID 36931259]; ZCCHC10 (BioGRID) [PMID 32640226]; ZFPL1 (BioGRID) [PMID 34079125]; ZRANB1 (IntAct/BioGRID) [PMID 19615732, 33853758, 35944360]; ZRANB2 (BioGRID) [PMID 32640226].